autosomal recessive nonsyndromic deafness 67
Rattus norvegicus, Rat Genome Database disease ontology annotations

An autosomal recessive nonsyndromic deafness that is characterized by prelingual onset with severe to profound, stable hearing loss and has material basis in mutation in the LHFPL5 gene on chromosome 6p21.

Identifier: DOID:0110518
Synonyms: autosomal recessive deafness 67; AUTOSOMAL RECESSIVE NONSYNDROMIC HEARING LOSS 67; DFNB67; LHFPL5-RELATED CONDITION
Parent terms: is a autosomal recessive nonsyndromic deafness
Evidence codes: ISO sequence orthology

Genes annotated directly (1):
- Lhfpl5 (LHFPL tetraspan subfamily member 5): ISO from OMIM; ISO from ClinVar PMID:15905332; ISO from CTD PMID:30177809
